Organism: Homo sapiens
Source: GenCC gene-disease validity submissions

Genes (1):
- DGUOK (deoxyguanosine kinase): limited (autosomal recessive, Ambry Genetics)

Disease: portal hypertension, noncirrhotic
Identifier: MONDO:0014897
